Organism: Mus musculus
Source: MSigDB 2026.2.Mm, Mammalian Phenotype Ontology

Members (6):
- Gabrb3 (GABRB3, gamma-aminobutyric acid type A receptor subunit beta 3)
- Slc4a7 (solute carrier family 4, sodium bicarbonate cotransporter, member 7)
- Gabrb2 (gamma-aminobutyric acid type A receptor subunit beta 2)
- Gabra5 (gamma-aminobutyric acid type A receptor subunit alpha 5)
- Ldhb (lactate dehydrogenase B)
- Grid1 (glutamate receptor, ionotropic, delta 1)

Gene list: MP_TYPE_IV_SPIRAL_LIGAMENT_FIBROCYTE_DEGENERATION
degeneration or loss of type IV spiral ligament fibrocytes found in the triangular space inferior to the basilar crest
Exact source: MP:0004490
